# Waardenburg syndrome type 4A

Organism: Homo sapiens
Source: Alliance of Genome Resources disease annotations
Evidence codes: IAGP association of genotype and phenotype; IEA electronic annotation

A Waardenburg syndrome characterized by pigmentary abnormalities of the hair, skin, and eyes, congenital sensorineural hearing loss, and Hirschsprung disease that has material basis in heterozygous or homozygous mutation in the EDNRB gene on chromosome 13q22.

Associated genes (1):
- EDNRB (endothelin receptor type B): implicated, IAGP | implicated via orthology, IEA based on Ednrb (Mmu)

Identifier: DOID:0110953
Synonyms: Waardenburg syndrome type IVA; WAARDENBURG SYNDROME WITH HIRSCHSPRUNG DISEASE, TYPE 4A; WS4A
Parent terms: is a Waardenburg Syndrome Type 4
